Transcription factor: pqm-1 (Zinc finger transcription factor pqm-1)
Species: Caenorhabditis elegans
Database: TransmiR v3, ChIP-seq

Level 1: binding at a predicted promoter (17):
cel-mir-241, cel-mir-48, cel-mir-5549, cel-mir-4805, cel-mir-246, cel-mir-269, cel-mir-84, cel-mir-249, cel-mir-74, cel-mir-354, cel-mir-79, cel-mir-4929, cel-mir-8204, cel-mir-356a, cel-mir-73, cel-mir-77, cel-mir-4814

Level 2: binding at a promoter supported by high-throughput data (5):
- cel-mir-229
- cel-mir-60
- cel-mir-64
- cel-mir-65
- cel-mir-66
